# nuclear mRNA surveillance of mRNA 3'-end processing

Organism: Candida dubliniensis CD36
Source: Gene Ontology annotations
Aspect: biological process
Evidence codes: IEA electronic annotation

The set of processes involved in identifying and degrading mRNAs with incorrectly formed 3'-ends within the nucleus.

Genes annotated directly (2):
- CD36_11570 (exosome catalytic subunit): acts upstream of or within, IEA
- CD36_41980 (exosome non-catalytic core subunit): acts upstream of or within, IEA

Identifier: GO:0071031
Synonyms: nuclear mRNA catabolic process of mRNA with aberrant 3'-ends; nuclear mRNA quality control of mRNAs with aberrant 3'-ends
Parent terms: is a nuclear mRNA surveillance
